Organism: Mus musculus
Source: Mouse Genome Informatics, Mammalian Phenotype annotations of single-gene genotypes

Genes whose perturbation gives this phenotype (9):
- Adcy3 (adenylate cyclase 3): Adcy3<tm1Drs>/Adcy3<tm1Drs> PMID:26868444
- Atp9a (ATPase, class II, type 9A): Atp9a<em1Bcgen>/Atp9a<em1Bcgen> PMID:36604604
- Crlf3 (cytokine receptor-like factor 3): Crlf3<em1Gtm>/Crlf3<+> PMID:37712888
- Csmd3 (CUB and Sushi multiple domains 3): Csmd3<em1Yawa>/Csmd3<em1Yawa> PMID:35245678
- Frmd5 (FERM domain containing 5): Frmd5<em#Yuw>/Frmd5<em#Yuw> PMID:38228891
- Hnrnph2 (heterogeneous nuclear ribonucleoprotein H2): Hnrnph2<em1Jpat>/Y PMID:37463454
- Inka2 (inka box actin regulator 2): Inka2<tm1b(KOMP)Wtsi>/Inka2<tm1b(KOMP)Wtsi> PMID:36301793
- Litchi (long non-coding RNA in Chat intron): Litchi<em1Jnch>/Litchi<em1Jnch> PMID:38433925
- Setd1a (SET domain containing 1A): Setd1a<em1Yzhg>/Setd1a<+> PMID:35245111

Phenotype: abnormal dendrite arborization pattern
any anomaly in the structure of the tree-like branching pattern of the dendritic arbor
Identifier: MP:0021090
Synonyms: abnormal dendritic branching pattern
Parent terms: is a abnormal dendrite morphology
